Mafg (Maf bZIP transcription factor G)
Mus musculus, RegNetwork

Targets (3):
Nfe2l2, Sumo2, Sumo3
